# positive regulation of SNARE complex assembly

Organism: Canis lupus familiaris
Source: Gene Ontology annotations
Aspect: biological process
Evidence codes: IEA electronic annotation

Any process that increases the frequency, rate or extent of assembly of the SNARE complex. The SNARE complex is a protein complex involved in membrane fusion; a stable ternary complex consisting of a four-helix bundle, usually formed from one R-SNARE and three Q-SNAREs with an ionic layer sandwiched between hydrophobic layers.

Genes annotated directly (1):
- SNCA (synuclein alpha): involved in, IEA

Identifier: GO:0035543
Parent terms: is a positive regulation of protein-containing complex assembly; is a positive regulation of vesicle fusion; is a regulation of SNARE complex assembly
Regulates: positively regulates SNARE complex assembly
